Organism: Dictyostelium discoideum
Source: Gene Ontology annotations
Aspect: biological process
Evidence codes: IEA electronic annotation

Genes annotated directly: involved in, IEA (5):
gcA sgcA acaA acrA acgA

Further genes annotated to more specific terms (1):
DDB_G0283015

GO term: cyclic nucleotide biosynthetic process
The chemical reactions and pathways resulting in the formation of a cyclic nucleotide, a nucleotide in which the phosphate group is in diester linkage to two positions on the sugar residue.
Identifier: GO:0009190
Synonyms: cyclic nucleotide anabolism; cyclic nucleotide biosynthesis; cyclic nucleotide formation; cyclic nucleotide synthesis
Parent terms: is a nucleotide biosynthetic process; is a cyclic nucleotide metabolic process
Child terms with annotated genes: cAMP biosynthetic process (3); cGMP biosynthetic process (2)
